Module: M15.119
Species: Homo sapiens
Database: BloodGen3 blood transcription modules
Module aggregate: A2
Method: co-expression across 16 blood transcriptome conditions

Genes (16):
- GAR1 (GAR1 ribonucleoprotein)
- TULP4 (TUB like protein 4)
- SLC12A2 (solute carrier family 12 member 2)
- CDCA7L (cell division cycle associated 7 like)
- SMG9 (SMG9 nonsense mediated mRNA decay factor)
- USP14 (ubiquitin specific peptidase 14)
- EI24 (EI24 autophagy associated transmembrane protein)
- TSR1 (TSR1 ribosome maturation factor)
- MRPS34 (mitochondrial ribosomal protein S34)
- TARBP2 (TARBP2 subunit of RISC loading complex)
- LOC643790
- TMEM41A (transmembrane protein 41A)
- NR2C1 (nuclear receptor subfamily 2 group C member 1)
- PINX1 (PIN2 (TERF1) interacting telomerase inhibitor 1)
- HS.558212
- CTBP1 (C-terminal binding protein 1)
